Organism: Mus musculus
Source: Mouse Genome Informatics, Mammalian Phenotype annotations of single-gene genotypes

Genes whose perturbation gives this phenotype (5):
- Alx1 (ALX homeobox 1): Alx1<tm1Crm>/Alx1<tm1Crm> PMID:8673125
- Scube1 (signal peptide, CUB domain, EGF-like 1): Scube1<tm1Rbya>/Scube1<tm1Rbya> PMID:18303018
- Bnc2 (basonuclin zinc finger protein 2): Bnc2<Gt(pU21)18Imeg>/Bnc2<Gt(pU21)18Imeg> PMID:19706529
- Gas1 (growth arrest specific 1): Gas1<tm1Fan>/Gas1<tm1Fan> PMID:17525797
- Gsc (goosecoid homeobox): Gsc<tm1Pgr>/Gsc<tm1Pgr> PMID:7555718

Further genes annotated to more specific terms (4):
- Ece1 (endothelin converting enzyme 1)
- Mn1 (Mn1 proto-oncogene, transcriptional regulator)
- Prrx1 (paired related homeobox 1)
- Ptch1 (patched 1)

Phenotype: small alisphenoid bone
reduced size of either of the broad curved wing like expanses on each side of the sphenoid bone in adults; may exist independently in the young
Identifier: MP:0004459
Synonyms: decreased alisphenoid bone sze; reduced alisphenoid bone sze
Parent terms: is a abnormal alisphenoid bone morphology
Child terms with annotated genes: alisphenoid bone hypoplasia (4)
